Xrcc3 (X-ray repair complementing 3)
Mus musculus, RegNetwork

Targets (8):
Brca2, Ercc2, Fancd2, Fancg, Rad52, Stn1, Xrcc1, Xrcc2
